Set: H3K4me3_mammary epithelial cell_hg19_3
Species: Homo sapiens
Database: Harmonizome dataset ENCODE Histone Modification Site Profiles
Set type: histone modification site profile
Association: gene-histone modification site profile associations by modification of histone near gene in cell line
Measurement: histone DNA-binding by ChIP-seq

Genes (2161):
A4GALT, AAAS, AACS, AADAT, AAGAB, AAK1, AAMDC, AAMP, AANAT, AAR2, AARD, AARS1, AARS2, AARSD1, AASDH, AASDHPPT, AASS, AATF, ABAT, ABCA1, ABCA11P, ABCA12, ABCA17P, ABCA2, ABCA3,
ABCA5, ABCA6, ABCA7, ABCB10, ABCB6, ABCB7, ABCB8, ABCB9, ABCC1, ABCC10, ABCC13, ABCC3, ABCC4, ABCC5, ABCC6, ABCC6P2, ABCC8, ABCD1, ABCD2, ABCD3, ABCD4, ABCE1, ABCF2, ABCF3, ABCG2,
ABCG4, ABHD1, ABHD10, ABHD11, ABHD12, ABHD13, ABHD14A, ABHD14A-ACY1, ABHD14B, ABHD15, ABHD17A, ABHD17B, ABHD17C, ABHD18, ABHD2, ABHD3, ABHD4, ABHD5, ABHD6, ABHD8, ABI1, ABI2, ABL1, ABL2, ABLIM1,
ABLIM2, ABLIM3, ABO, ABRACL, ABT1, ABTB1, ABTB2, ABTB3, ACAA1, ACAA2, ACACA, ACAD10, ACAD11, ACAD8, ACAD9, ACADL, ACADM, ACADS, ACADSB, ACADVL, ACAN, ACAP2, ACAP3, ACAT1, ACAT2,
ACBD3, ACBD4, ACBD5, ACBD6, ACBD7, ACCS, ACD, ACE, ACER2, ACER3, ACHE, ACIN1, ACKR3, ACLY, ACO1, ACO2, ACOT1, ACOT13, ACOT2, ACOT4, ACOT7, ACOT8, ACOT9, ACOX1, ACOX3,
ACOXL, ACP1, ACP2, ACP3, ACP5, ACP6, ACSF2, ACSF3, ACSL1, ACSL3, ACSL4, ACSL6, ACSM3, ACSS1, ACSS2, ACTA2, ACTB, ACTC1, ACTG1, ACTL10, ACTL6A, ACTMAP, ACTN1, ACTN2, ACTN3,
ACTN4, ACTR10, ACTR1A, ACTR1B, ACTR2, ACTR3, ACTR3B, ACTR3C, ACTR5, ACTR6, ACTR8, ACTRT3, ACVR1, ACVR1B, ACVR1C, ACVR2A, ACVR2B, ACY1, ACY3, ACYP1, ACYP2, ADA, ADAM10, ADAM11, ADAM12,
ADAM15, ADAM17, ADAM19, ADAM22, ADAM23, ADAM33, ADAM8, ADAM9, ADAMTS1, ADAMTS12, ADAMTS14, ADAMTS15, ADAMTS16, ADAMTS17, ADAMTS19, ADAMTS20, ADAMTS3, ADAMTS5, ADAMTS6, ADAMTS7, ADAMTS9, ADAMTS9-AS2, ADAMTSL1, ADAMTSL4, ADAMTSL5,
ADAP1, ADAP2, ADAR, ADARB1, ADARB2, ADAT1, ADAT2, ADAT3, ADCK1, ADCK2, ADCK5, ADCY1, ADCY2, ADCY3, ADCY4, ADCY5, ADCY6, ADCY8, ADCY9, ADD1, ADD2, ADD3, ADGB, ADGRA2, ADGRA3,
ADGRB2, ADGRB3, ADGRD2, ADGRE2, ADGRE5, ADGRF1, ADGRF3, ADGRF4, ADGRG1, ADGRG2, ADGRG6, ADGRL1, ADGRL2, ADGRV1, ADH5, ADHFE1, ADI1, ADIPOR1, ADIPOR2, ADIRF, ADISSP, ADK, ADM, ADM2, ADNP,
ADNP2, ADO, ADORA1, ADORA2A-AS1, ADORA2B, ADPGK, ADPRH, ADPRM, ADPRS, ADRA1A, ADRA1B, ADRA1D, ADRA2A, ADRA2B, ADRB1, ADRB2, ADRM1, ADSL, ADSS1, ADSS2, AEBP2, AEN, AFAP1, AFAP1L1, AFAP1L2,
AFF1, AFF2, AFF4, AFG3L1P, AFG3L2, AFMID, AFTPH, AGA, AGAP1, AGAP11, AGAP3, AGBL2, AGBL3, AGBL4, AGBL5, AGFG1, AGFG2, AGGF1, AGK, AGL, AGMAT, AGO1, AGO2, AGO3, AGO4,
AGPAT1, AGPAT2, AGPAT3, AGPAT4, AGPAT5, AGPS, AGR2, AGRN, AGRP, AGTPBP1, AGTR1, AGTRAP, AHCTF1, AHCY, AHCYL1, AHCYL2, AHDC1, AHI1, AHNAK, AHNAK2, AHR, AHSA1, AHSA2P, AIDA, AIF1L,
AIFM1, AIFM2, AIFM3, AIG1, AIMP1, AIMP2, AIP, AIRIM, AJAP1, AJM1, AJUBA, AK1, AK2, AK3, AK4, AK5, AK7, AK8, AK9, AKAP1, AKAP10, AKAP11, AKAP12, AKAP13, AKAP5,
AKAP7, AKAP8, AKAP8L, AKAP9, AKIP1, AKIRIN1, AKIRIN2, AKR1A1, AKR1B1, AKR1B15, AKR1C1, AKR1E2, AKR7A2, AKR7A3, AKR7L, AKT1, AKT1S1, AKT2, AKTIP, ALAD, ALAS1, ALCAM, ALDH16A1, ALDH18A1, ALDH1A2,
ALDH1A3, ALDH1B1, ALDH1L1, ALDH1L2, ALDH3A2, ALDH3B1, ALDH4A1, ALDH5A1, ALDH6A1, ALDH7A1, ALDH9A1, ALDOA, ALDOC, ALG1, ALG10, ALG10B, ALG11, ALG12, ALG13, ALG14, ALG2, ALG3, ALG5, ALG6, ALG8,
ALG9, ALK, ALKBH1, ALKBH2, ALKBH3, ALKBH4, ALKBH5, ALKBH6, ALKBH7, ALKBH8, ALMS1, ALOX12, ALOX12P2, ALOX15, ALOX15B, ALOX15P1, ALOX5, ALOXE3, ALPK1, ALPL, ALS2, ALS2CL, ALX4, ALYREF, AMACR,
AMBRA1, AMD1, AMDHD1, AMDHD2, AMER1, AMER2, AMER3, AMFR, AMIGO1, AMIGO2, AMIGO3, AMMECR1L, AMN, AMN1, AMOT, AMOTL1, AMOTL2, AMPD2, AMPD3, AMPH, AMZ2, AMZ2P1, ANAPC1, ANAPC10, ANAPC11,
ANAPC13, ANAPC15, ANAPC16, ANAPC2, ANAPC4, ANAPC5, ANAPC7, ANG, ANGEL1, ANGEL2, ANGPT1, ANGPTL2, ANGPTL4, ANGPTL5, ANK2, ANK3, ANKAR, ANKDD1A, ANKEF1, ANKFY1, ANKH, ANKHD1, ANKHD1-EIF4EBP3, ANKIB1, ANKK1,
ANKLE1, ANKLE2, ANKMY1, ANKMY2, ANKRA2, ANKRD10, ANKRD11, ANKRD12, ANKRD13A, ANKRD13B, ANKRD13C, ANKRD13D, ANKRD16, ANKRD17, ANKRD18A, ANKRD18B, ANKRD18DP, ANKRD19P, ANKRD2, ANKRD20A1, ANKRD20A11P, ANKRD20A2P, ANKRD20A3P, ANKRD20A4P, ANKRD20A5P,
ANKRD20A8P, ANKRD24, ANKRD26, ANKRD26P3, ANKRD27, ANKRD28, ANKRD29, ANKRD30BL, ANKRD31, ANKRD33B, ANKRD34A, ANKRD34B, ANKRD35, ANKRD36, ANKRD36B, ANKRD36BP2, ANKRD37, ANKRD39, ANKRD40, ANKRD42, ANKRD44, ANKRD45, ANKRD46, ANKRD49, ANKRD50,
ANKRD52, ANKRD53, ANKRD54, ANKRD6, ANKRD63, ANKRD65, ANKRD9, ANKS1A, ANKS1B, ANKS3, ANKS6, ANKZF1, ANLN, ANO1, ANO10, ANO2, ANO4, ANO5, ANO6, ANO8, ANO9, ANOS1, ANP32A, ANP32B, ANP32E,
ANTXR1, ANTXR2, ANXA1, ANXA11, ANXA2, ANXA2R, ANXA3, ANXA4, ANXA5, ANXA6, ANXA7, ANXA8L1, ANXA9, AOPEP, AOX1, AP1AR, AP1B1, AP1G1, AP1G2, AP1M1, AP1M2, AP1S1, AP1S2, AP1S3, AP2A1,
AP2A2, AP2B1, AP2M1, AP2S1, AP3B1, AP3B2, AP3D1, AP3M1, AP3M2, AP3S1, AP3S2, AP4B1, AP4E1, AP4M1, AP4S1, AP5M1, AP5S1, AP5Z1, APAF1, APBA1, APBA3, APBB1, APBB2, APBB3, APC,
APCDD1, APCDD1L, APEH, APEX1, APEX2, APH1A, APH1B, API5, APIP, APLF, APLN, APLP1, APLP2, APMAP, APOA1, APOBEC3B, APOBEC3C, APOBEC3D, APOBEC3F, APOBEC3G, APOC1, APOE, APOL1, APOL2, APOL6,
APOLD1, APOM, APOO, APOOL, APP, APPBP2, APPL1, APPL2, APRT, APTX, AQP11, AQP3, AQR, AR, ARAF, ARAP1, ARAP2, ARAP3, ARC, ARCN1, AREG, AREL1, ARF1, ARF3, ARF4,
ARF5, ARF6, ARFGAP1, ARFGAP2, ARFGAP3, ARFGEF1, ARFGEF2, ARFGEF3, ARFIP1, ARFIP2, ARFRP1, ARG2, ARGLU1, ARHGAP1, ARHGAP10, ARHGAP11A, ARHGAP11B, ARHGAP12, ARHGAP17, ARHGAP18, ARHGAP19, ARHGAP19-SLIT1, ARHGAP20, ARHGAP21, ARHGAP22,
ARHGAP23, ARHGAP24, ARHGAP26, ARHGAP27, ARHGAP29, ARHGAP31, ARHGAP32, ARHGAP33, ARHGAP4, ARHGAP40, ARHGAP42, ARHGAP44, ARHGAP5, ARHGAP5-AS1, ARHGAP6, ARHGAP8, ARHGDIA, ARHGDIB, ARHGEF1, ARHGEF10, ARHGEF10L, ARHGEF11, ARHGEF12, ARHGEF16, ARHGEF17,
ARHGEF18, ARHGEF19, ARHGEF2, ARHGEF25, ARHGEF26, ARHGEF26-AS1, ARHGEF28, ARHGEF3, ARHGEF37, ARHGEF38, ARHGEF39, ARHGEF40, ARHGEF5, ARHGEF7, ARID1A, ARID1B, ARID2, ARID3A, ARID3B, ARID3C, ARID4A, ARID4B, ARID5A, ARID5B, ARIH1,
ARIH2, ARIH2OS, ARK2N, ARL1, ARL10, ARL13B, ARL14EP, ARL15, ARL16, ARL2, ARL2-SNX15, ARL2BP, ARL3, ARL4A, ARL4C, ARL4D, ARL5A, ARL5B, ARL5C, ARL6, ARL6IP1, ARL6IP4, ARL6IP5, ARL6IP6, ARL8A,
ARL8B, ARL9, ARMC1, ARMC10, ARMC2, ARMC3, ARMC5, ARMC6, ARMC7, ARMC8, ARMC9, ARMCX1, ARMCX2, ARMCX3, ARMCX4, ARMCX5, ARMCX5-GPRASP2, ARMCX6, ARMH1, ARMH3, ARMH4, ARNT, ARNT2, ARPC1A, ARPC1B,
ARPC2, ARPC3, ARPC4, ARPC4-TTLL3, ARPC5, ARPC5L, ARPIN, ARPIN-AP3S2, ARPP19, ARRB1, ARRB2, ARRDC1, ARRDC1-AS1, ARRDC2, ARRDC3, ARRDC4, ARSA, ARSB, ARSD, ARSI, ARSJ, ARSK, ART5, ARTN, ARV1,
ARVCF, ARX, AS3MT, ASAH1, ASAH2B, ASAP1, ASAP2, ASAP3, ASB1, ASB13, ASB16-AS1, ASB3, ASB6, ASB7, ASB8, ASB9, ASCC1, ASCC2, ASCC3, ASCL1, ASCL2, ASF1A, ASF1B, ASGR1, ASH1L,
ASH2L, ASIC1, ASL, ASNS, ASNSD1, ASPDH, ASPH, ASPHD1, ASPHD2, ASPM, ASPSCR1, ASRGL1, ASS1, ASTE1, ASTN2, ASXL1, ASXL2, ASXL3, ATAD1, ATAD2, ATAD2B, ATAD3A, ATAD3B, ATAD5, ATE1,
ATF1, ATF2, ATF3, ATF4, ATF5, ATF6, ATF6B, ATF7, ATF7IP, ATF7IP2, ATG10, ATG101, ATG12, ATG13, ATG14, ATG16L1, ATG16L2, ATG2A, ATG2B, ATG3, ATG4A, ATG4B, ATG4C, ATG4D, ATG5,
ATG7, ATG9A, ATIC, ATL1, ATL2, ATL3, ATM, ATMIN, ATN1, ATOH1, ATOH7, ATOH8, ATOX1, ATP10D, ATP11A, ATP11B, ATP12A, ATP13A1, ATP13A2, ATP1A1, ATP1A1-AS1, ATP1A3, ATP1B1, ATP1B2, ATP1B3,
ATP2A1, ATP2A2, ATP2A3, ATP2B4, ATP2C1, ATP2C2, ATP5F1A, ATP5F1B, ATP5F1C, ATP5F1D, ATP5F1E, ATP5IF1, ATP5MC1, ATP5MC2, ATP5MC3, ATP5ME, ATP5MF, ATP5MF-PTCD1, ATP5MG, ATP5MJ, ATP5PB, ATP5PD, ATP5PF, ATP5PO, ATP6AP1,
ATP6AP2, ATP6V0A1, ATP6V0A2, ATP6V0B, ATP6V0C, ATP6V0CP3, ATP6V0D1, ATP6V0E1, ATP6V0E2, ATP6V1A, ATP6V1B2, ATP6V1C1, ATP6V1C2, ATP6V1D, ATP6V1E1, ATP6V1F, ATP6V1G1, ATP6V1G2, ATP6V1H, ATP7A, ATP7B, ATP8A1, ATP8A2, ATP8B1, ATP8B2,
ATP8B3, ATP9A, ATP9B, ATPAF1, ATPAF2, ATR, ATRAID, ATRIP, ATRN, ATRNL1, ATRX, ATXN1, ATXN10, ATXN1L, ATXN2, ATXN2L, ATXN3, ATXN7, ATXN7L1, ATXN7L2, ATXN7L3, ATXN7L3B, AUH, AUNIP, AUP1,
AURKA, AURKAIP1, AURKB, AUTS2, AVEN, AVL9, AVPI1, AVPR1B, AXDND1, AXIN1, AXIN2, AXL, AZI2, AZIN1, AZIN2, B2M, B3GALNT1, B3GALNT2, B3GALT2, B3GALT4, B3GALT6, B3GAT1, B3GAT2, B3GAT3, B3GLCT,
B3GNT1, B3GNT2, B3GNT3, B3GNT4, B3GNT5, B3GNT7, B3GNT8, B3GNT9, B4GALNT1, B4GALNT2, B4GALNT3, B4GALNT4, B4GALT1, B4GALT2, B4GALT3, B4GALT4, B4GALT5, B4GALT6, B4GALT7, B9D1, B9D2, BAALC, BAALC-AS2, BABAM1, BABAM2,
BACC1, BACE1, BACE2, BACH2, BAD, BAG1, BAG2, BAG3, BAG4, BAG5, BAHCC1, BAHD1, BAIAP2, BAIAP2L1, BAK1, BAMBI, BANF1, BANF2, BANK1, BANP, BAP1, BARD1, BARHL1, BARHL2, BARX1,
BARX2, BASP1, BATF2, BATF3, BAX, BAZ1A, BAZ1B, BAZ2A, BAZ2B, BBC3, BBIP1, BBLN, BBOF1, BBOX1, BBS1, BBS10, BBS12, BBS2, BBS4, BBS5, BBS7, BBS9, BBX, BCAM, BCAP29,
BCAP31, BCAR1, BCAR3, BCAS2, BCAS3, BCAS4, BCAT1, BCAT2, BCCIP, BCDIN3D, BCKDHA, BCKDHB, BCKDK, BCL10, BCL11A, BCL11B, BCL2, BCL2L1, BCL2L10, BCL2L11, BCL2L12, BCL2L13, BCL2L2, BCL2L2-PABPN1, BCL3,
BCL6, BCL6B, BCL7A, BCL7B, BCL7C, BCL9L, BCLAF1, BCO1, BCO2, BCOR, BCR, BCS1L, BDH2, BDKRB2, BDNF, BDNF-AS, BDP1, BEAN1, BECN1, BEGAIN, BEND3, BEND4, BEND5, BEND6, BEST4,
BET1, BET1L, BEX2, BEX4, BEX5, BFAR, BFSP1, BGN, BHLHA15, BHLHA9, BHLHE22, BHLHE40, BHLHE41, BHMT2, BICC1, BICD1, BICD2, BICDL1, BICDL2, BID, BIK, BIN1, BIN3, BIRC2, BIRC3,
BIRC5, BIRC6, BIVM, BKGD, BLCAP, BLM, BLMH, BLNK, BLOC1S1, BLOC1S1-RDH5, BLOC1S2, BLOC1S3, BLOC1S4, BLOC1S5, BLOC1S5-TXNDC5, BLOC1S6, BLVRA, BLVRB, BLZF1, BMAL1, BMAL2, BMERB1, BMF, BMI1, BMP1,
BMP2, BMP2K, BMP4, BMP6, BMP7, BMP8A, BMP8B, BMPER, BMPR1A, BMPR1B, BMPR2, BMS1, BMS1P1, BMS1P4, BNC1, BNC2, BNIP1, BNIP2, BNIP3, BNIP3L, BOC, BOD1, BOD1L1, BOK, BOK-AS1,
BOLA1, BOLA3, BOLA3-DT, BOP1, BORA, BORCS6, BORCS7, BORCS7-ASMT, BPGM, BPHL, BPNT1, BPTF, BRAF, BRAP, BRAT1, BRCA1, BRCA2, BRCC3, BRD1, BRD3, BRD4, BRD7, BRD8, BRD9, BRF1,
BRF2, BRI3, BRI3BP, BRINP1, BRINP2, BRINP3, BRIP1, BRIX1, BRK1, BRME1, BRMS1, BRMS1L, BROX, BRPF1, BRPF3, BRSK2, BRWD1, BRWD1-AS1, BRWD3, BSCL2, BSDC1, BSG, BSN, BSN-DT, BSPRY,
BST1, BST2, BTAF1, BTBD1, BTBD10, BTBD2, BTBD3, BTBD6, BTBD7, BTBD8, BTBD9, BTC, BTD, BTF3, BTF3L4, BTG1, BTG2, BTG3, BTG4, BTN1A1, BTN2A1, BTN2A2, BTN2A3P, BTN3A1, BTN3A2,
BTN3A3, BTRC, BUB1, BUB1B, BUB3, BUD13, BUD31, BYSL, BZW1, BZW2, C10orf67, C10orf88, C10orf95, C11orf24, C11ORF48, C11orf52, C11orf58, C11orf65, C11orf68, C11orf71, C11orf87, C11orf91, C11orf96, C12orf42, C12orf43,
C12orf56, C12orf57, C12orf60, C12orf75, C14orf119, C14orf132, C14orf39, C14orf93, C15orf40, C15orf61, C15orf62, C16orf46, C16orf86, C16orf95, C17orf100, C17orf107, C17orf58, C17orf75, C18ORF21, C18orf32, C18orf54, C19orf12, C19orf25, C19orf33, C19orf44,
C19orf47, C19orf48P, C19orf53, C19orf73, C1D, C1GALT1, C1GALT1C1, C1orf115, C1orf116, C1orf122, C1orf159, C1orf174, C1orf198, C1orf21, C1orf210, C1orf216, C1orf220, C1orf35, C1orf50, C1orf52, C1orf53, C1orf56, C1orf74, C1QBP, C1QL1,
C1QL3, C1QL4, C1QTNF1, C1QTNF2, C1QTNF4, C1QTNF6, C1R, C1RL, C1RL-AS1, C1S, C20orf144, C20orf96, C21orf58, C21orf91, C22orf23, C22orf39, C22orf46P, C2CD2, C2CD2L, C2CD3, C2CD4A, C2CD4B, C2CD4C, C2CD4D, C2CD5,
C2orf15, C2orf42, C2orf68, C2orf69, C2orf72, C2orf76, C3, C3orf18, C3orf36, C3orf38, C3orf52, C3orf62, C3orf70, C3orf80, C4orf33, C4orf36, C4orf46, C5orf15, C5orf22, C5orf24, C5orf34, C5orf52, C5orf63, C6orf118, C6orf120,
C6orf132, C6orf141, C6orf52, C6orf62, C6orf89, C7orf25, C7orf57, C8G, C8orf33, C8orf34, C8orf44, C8orf44-SGK3, C8orf48, C8orf58, C8orf76, C8orf82, C9orf163, C9orf40, C9orf43, C9orf50, C9orf72, C9orf78, C9orf85, CA10, CA11,
CA12, CA13, CA14, CA2, CA4, CA5B, CA5BP1, CA7, CA8, CA9, CAAP1, CAB39, CAB39L, CABCOCO1, CABIN1, CABLES1, CABLES2, CABP1, CABYR, CACFD1, CACHD1, CACNA1C, CACNA1D, CACNA1E, CACNA1G,
CACNA1S, CACNA2D1, CACNA2D3, CACNB1, CACNB3, CACNB4, CACNG4, CACTIN, CACTIN-AS1, CACUL1, CACYBP, CAD, CADM1, CADM2, CADM4, CADPS, CADPS2, CAGE1, CAHM, CALB1, CALB2, CALCB, CALCOCO1, CALCOCO2, CALCRL,
CALD1, CALHM2, CALM1, CALM2, CALM3, CALML3, CALR, CALR3, CALU, CALY, CAMK1, CAMK1D, CAMK2B, CAMK2D, CAMK2G, CAMK2N1, CAMK2N2, CAMK4, CAMKK1, CAMKK2, CAMKMT, CAMKV, CAMLG, CAMP, CAMSAP1,
CAMSAP2, CAMSAP3, CAMTA1, CAMTA2, CAND1, CAND2, CANT1, CANX, CAP1, CAP2, CAPG, CAPN1, CAPN10, CAPN15, CAPN2, CAPN5, CAPN7, CAPNS1, CAPRIN1, CAPRIN2, CAPS, CAPS2, CAPZA1, CAPZA2, CAPZB,
CARD10, CARD11, CARD16, CARD17P, CARD19, CARD6, CARD8, CARF, CARHSP1, CARINH, CARM1, CARNMT1, CARNS1, CARS1, CARS2, CASC15, CASC2, CASC3, CASD1, CASK, CASKIN1, CASKIN2, CASP1, CASP10, CASP14,
CASP2, CASP3, CASP4, CASP6, CASP7, CASP8, CASP8AP2, CASP9, CASR, CAST, CASZ1, CAT, CATSPER2P1, CATSPERD, CATSPERE, CATSPERG, CATSPERT, CAV1, CAV2, CBARP, CBFA2T2, CBFB, CBL, CBLB, CBLC,
CBLL1, CBLN1, CBLN3, CBR1, CBR3, CBR4, CBS, CBX1, CBX2, CBX3, CBX3P2, CBX4, CBX5, CBX6, CBX7, CBX8, CBY1, CC2D1A, CC2D1B, CC2D2A, CC2D2B, CCAR1, CCAR2, CCBE1, CCDC102A,
CCDC102B, CCDC106, CCDC107, CCDC110, CCDC112, CCDC117, CCDC12, CCDC120, CCDC121, CCDC122, CCDC124, CCDC126, CCDC127, CCDC13, CCDC134, CCDC136, CCDC137, CCDC138, CCDC14, CCDC142, CCDC144CP, CCDC146, CCDC148, CCDC15, CCDC150,
CCDC152, CCDC157, CCDC159, CCDC160, CCDC163, CCDC167, CCDC169, CCDC169-SOHLH2, CCDC170, CCDC171, CCDC174, CCDC175, CCDC178, CCDC18, CCDC180, CCDC181, CCDC184, CCDC185, CCDC186, CCDC22, CCDC24, CCDC25, CCDC28A, CCDC28B, CCDC3,
CCDC32, CCDC34, CCDC38, CCDC39, CCDC40, CCDC42, CCDC43, CCDC47, CCDC50, CCDC51, CCDC57, CCDC59, CCDC6, CCDC60, CCDC61, CCDC62, CCDC63, CCDC66, CCDC68, CCDC69, CCDC7, CCDC71, CCDC71L, CCDC74A, CCDC74B,
CCDC77, CCDC78, CCDC8, CCDC80, CCDC82, CCDC83, CCDC85A, CCDC85B, CCDC85C, CCDC86, CCDC87, CCDC88A, CCDC88C, CCDC9, CCDC90B, CCDC92, CCDC93, CCDC97, CCDC9B, CCKBR, CCM2, CCNA1, CCNA2, CCNB1, CCNB1IP1,
CCNB2, CCNC, CCND1, CCND2, CCND3, CCNDBP1, CCNE1, CCNE2, CCNF, CCNG1, CCNG2, CCNH, CCNI, CCNI2, CCNJ, CCNJL, CCNK, CCNL1, CCNL2, CCNO, CCNT1, CCNT2, CCNYL1, CCP110, CCPG1,
CCR10, CCS, CCSAP, CCSER1, CCSER2, CCT2, CCT3, CCT4, CCT5, CCT6A, CCT6A2P, CCT6A3P, CCT6B, CCT7, CCT8, CCZ1, CCZ1B, CD109, CD14, CD151, CD160, CD164, CD164L2, CD1D, CD200,
CD24, CD274, CD276, CD2AP, CD2BP2, CD302, CD320, CD34, CD38, CD40, CD44, CD46, CD47, CD55, CD58, CD59, CD63, CD68, CD70, CD72, CD74, CD81, CD82, CD83, CD8A,
CD9, CD99L2, CDA, CDADC1, CDAN1, CDC123, CDC14A, CDC14B, CDC16, CDC20, CDC20B, CDC23, CDC25A, CDC25B, CDC25C, CDC26, CDC27, CDC34, CDC37, CDC37L1, CDC40, CDC42, CDC42BPA, CDC42BPB, CDC42BPG,
CDC42EP1, CDC42EP2, CDC42EP3, CDC42EP4, CDC42EP5, CDC42SE1, CDC42SE2, CDC45, CDC5L, CDC6, CDC7, CDC73, CDCA2, CDCA3, CDCA4, CDCA5, CDCA7, CDCA7L, CDCA8, CDCP1, CDH1, CDH10, CDH11, CDH12, CDH13,
CDH15, CDH18, CDH2, CDH24, CDH3, CDH4, CDH8, CDHR1, CDHR2, CDIN1, CDIP1, CDIPT, CDK1, CDK10, CDK11A, CDK11B, CDK12, CDK13, CDK16, CDK17, CDK18, CDK19, CDK2, CDK20, CDK2AP1,
CDK2AP2, CDK4, CDK5, CDK5R1, CDK5R2, CDK5RAP1, CDK5RAP2, CDK5RAP3, CDK6, CDK7, CDK8, CDK9, CDKAL1, CDKL1, CDKL2, CDKL3, CDKL5, CDKN1A, CDKN1B, CDKN1C, CDKN2A, CDKN2AIP, CDKN2B, CDKN2B-AS1, CDKN2C,
CDKN2D, CDKN3, CDNF, CDO1, CDON, CDPF1, CDR2, CDR2L, CDRT15P3, CDS1, CDS2, CDT1, CDV3, CDYL2, CEACAM1, CEACAM5, CEBPA, CEBPB, CEBPD, CEBPG, CEBPZ, CECR2, CECR7, CELF1, CELF4,
CELF6, CELSR1, CELSR2, CELSR3, CEMIP, CEMP1, CENATAC, CENPA, CENPB, CENPBD1P, CENPC, CENPE, CENPF, CENPH, CENPI, CENPK, CENPL, CENPM, CENPN, CENPO, CENPP, CENPQ, CENPS, CENPS-CORT, CENPT,
CENPU, CENPV, CENPW, CEP104, CEP112, CEP120, CEP126, CEP131, CEP135, CEP15, CEP152, CFAP119, CFAP161, CFAP184, CFAP206, CFAP20DC, CFAP210, CFAP263, CFAP276, CFAP298, CFAP299, CFAP300, CFAP410, CFAP418, CFAP65,
CFAP68, CFAP77, CFAP90, CFAP97D1, CHCT1, CHLSN, CIMIP2C, CIMIP5, CIMIP6, CIROZ, CLBA1, CLMB, COA8, COQ8A, COQ8B, COXFA4L3, CPAP, CPLANE1, CRYBG1, CRYBG2, CSTPP1, CYBC1, CYREN, CZIB, DCPH1,
DEMA1, DEPP1, DEUP1, DGLUCY, DIPK2A, DMAC2, DMAC2L, DNAAF19, DNAAF8, DNAAF9, DNAI7, DOCK8-AS1, DORIP1, DRC2, ECRG4, EMSY, EPCIP-AS1, EPOP, ERG28, FAAP100, FAAP24, FAM120A2P, FAM174C, FAM241A, FAM241B,
FERRY3, FIMP1, FIRRM, FMC1, FNDC11, FSAF1, GATD3, GET3, GOLM2, GON7, GPAT3, GPAT4, GPRASP3, GRK2, GRK3, HAPSTR1, HDHD5-AS1, HDIP1, HIKESHI, HOATZ, HPF1, HROB, IFTAP, IHO1, ILRUN,
INAVA, INSYN1, INTS13, INTS15, IRX2-DT, JHY, KASH5, KCNJ5-AS1, KICS2, KNL1, KYAT1, KYAT3, LIAT1, LINC01621, LINC02693, LINC02872, LINC02875, LINC02897, LINC02908, LINC02913, LINC03042, LTAP1, MACIR, MAIP1, MAPDA,
MCUB, MEIOC, METTL26, MICOS13, MIR1915HG, MIR646HG, MISO1, MIX23, MOSMO, MRNIP, MTNAP1, MTRES1, MTRFR, MYG1, NAXD, NAXE, NCBP3, NDUFAF8, NICOL1, NKAPD1, NOCT, NOPCHAP1, ODAD1, ODAD2, ODAD3,
ODR4, PALM2AKAP2, PAXX, PCOTH, PEX39, PGCKA1, PGGHG, PHAF1, PIERCE1, POLR1G, POPDC1, POPDC1-AS1, PRMT2IP, PRXL2C, QNG1, QTGAL, RAB5IF, RBIS, REX1BD, RIMOC1, RIOX1, RLIG1, RMC1, RMP64, RNF32-DT,
RPP38-DT, RTL10, RTRAF, RUSF1, S1PR3, SAMTOR, SELENOH, SGF29, SHFL, SHLD1, SLF1, SLIRP-OT1, SMIM29, SNHG28, SNHG32, SPACA9, SPINDOC, SPMAP1, SPMIP4, SPMIP5, SPOUT1, SPRING1, STMP1, STUM, SVBP,
TEDC1, TEDC2, TEKTL1, TIMM29, TLE5, TMEM121B, TMEM132E-DT, TMEM250, TMEM266, TMEM267, TMEM268, TOP6BL, TRAPPC14, TRIR, TRMO, TSLIG2, TWNK, UQCC4, UQCC6, VMA22, VPS35L, VPS50, VSIR, VXN, WASHC3,
WDCP, XTBD1, YJU2, YJU2B, YWHAH-AS1, ZFTA, ZNF22-AS1, ZNG1A, ZNG1B, ZNG1C, ZNG1E
